Factor: EN1 (engrailed homeobox 1)
Organism: Homo sapiens
Source: GTRD 20.06 (part 1 of 3)
Method: at least one ChIP-seq meta-cluster of the factor in the promoter, -1000 to +100 bp from the transcription start site

Bound genes (8008):
A2ML1, AAAS, AACS, AADACL2, AADACP1, AAR2, AARS1, AARS2, AARSD1, AASDH, AATF, ABCA11P, ABCA12, ABCA15P, ABCA5, ABCA7, ABCB10, ABCB7, ABCB8, ABCB9, ABCC11, ABCC3, ABCC5, ABCC5-AS1, ABCC8,
ABCD3, ABCE1, ABCF1, ABCF2, ABCF3, ABCG1, ABHD12, ABHD16A, ABHD17C, ABHD2, ABHD3, ABHD4, ABI2, ABI3BP, ABITRAM, ABL1, ABLIM2, ABR, ABRACL, ABRAXAS1, ABT1, ABTB1, ABTB3, AC002310.4, AC003991.1,
AC004053.1, AC004069.1, AC004156.1, AC004233.1, AC004241.4, AC004771.3, AC004771.4, AC004803.1, AC004817.3, AC004870.2, AC005082.1, AC005342.1, AC005523.1, AC005606.1, AC005746.2, AC005786.2, AC005828.4, AC005837.4, AC005920.1, AC005972.1, AC005972.3, AC006026.3, AC006159.2, AC007029.1, AC007249.1,
AC007405.3, AC007663.3, AC007834.1, AC007881.2, AC007950.2, AC008063.2, AC008083.3, AC008250.2, AC008507.2, AC008572.1, AC008655.2, AC008676.1, AC008738.5, AC008764.5, AC008875.1, AC008897.2, AC008966.2, AC009088.3, AC009093.6, AC009097.4, AC009127.1, AC009133.4, AC009269.3, AC009478.1, AC009511.2,
AC009522.1, AC009812.1, AC009961.1, AC010271.2, AC010280.1, AC010319.3, AC010327.5, AC010542.2, AC010547.2, AC010654.1, AC010761.2, AC010761.5, AC010883.1, AC010997.3, AC011445.2, AC011455.1, AC011461.1, AC011511.3, AC011731.1, AC011815.1, AC012307.1, AC012313.7, AC012313.9, AC012409.4, AC013394.1,
AC013565.3, AC013652.2, AC015712.1, AC015795.1, AC015802.4, AC015813.4, AC016027.1, AC016405.2, AC016556.1, AC018521.7, AC018690.1, AC019254.1, AC020659.2, AC020765.2, AC020891.1, AC020905.1, AC020910.5, AC020978.4, AC021016.3, AC022007.1, AC022098.4, AC022509.4, AC023790.2, AC024132.2, AC025031.4,
AC025048.1, AC025283.2, AC025437.5, AC025442.1, AC025576.2, AC025752.1, AC025766.1, AC026726.1, AC026785.3, AC027237.4, AC027277.2, AC027335.1, AC027449.1, AC027644.3, AC027682.4, AC027801.1, AC034102.3, AC051649.1, AC055811.1, AC061961.1, AC067930.1, AC068189.1, AC068418.1, AC068594.1, AC068675.1,
AC068724.1, AC068790.2, AC068831.6, AC073263.2, AC073283.2, AC073288.2, AC073325.1, AC073508.3, AC073530.1, AC073842.1, AC073896.4, AC073964.1, AC074044.1, AC074050.2, AC074286.1, AC078802.1, AC078846.1, AC078850.2, AC078880.4, AC079148.1, AC079305.1, AC083843.2, AC084082.1, AC084211.1, AC084871.1,
AC087518.1, AC087623.3, AC087749.2, AC090193.1, AC090607.5, AC090679.2, AC090844.2, AC090970.2, AC091212.1, AC091271.1, AC092117.1, AC092119.3, AC092279.1, AC092567.1, AC092634.4, AC092653.1, AC092675.1, AC092687.2, AC092720.1, AC092920.1, AC092944.1, AC093083.1, AC093249.2, AC093424.1, AC093503.1,
AC093627.7, AC093677.2, AC093752.2, AC093911.1, AC095057.2, AC096920.1, AC098934.4, AC099508.1, AC099509.2, AC099541.1, AC100791.2, AC100801.1, AC100872.2, AC103724.3, AC103808.5, AC103925.1, AC104123.1, AC104458.1, AC104461.1, AC104506.1, AC104653.2, AC104777.1, AC105137.2, AC106028.2, AC106791.2,
AC106822.1, AC107241.1, AC108134.2, AC108136.1, AC108449.2, AC108482.1, AC108681.1, AC108751.4, AC110285.5, AC110792.3, AC111149.2, AC112220.2, AC112236.2, AC116036.2, AC117394.2, AC118553.1, AC118658.1, AC119427.1, AC121761.2, AC123595.2, AC124067.2, AC124067.4, AC124069.1, AC124276.1, AC125494.1,
AC125603.1, AC126696.1, AC127002.2, AC127521.1, AC129492.2, AC132872.1, AC133550.3, AC134043.2, AC134772.1, AC135048.2, AC135048.3, AC135050.5, AC137630.3, AC138393.3, AC138932.2, AC139530.1, AC144450.1, AC145285.3, AC211433.2, AC211476.2, AC233280.1, AC233992.3, AC241644.3, AC242426.2, AC242426.3,
AC243571.2, AC243585.2, AC243965.2, AC245014.1, AC245014.3, AC245052.1, AC246785.3, AC246787.2, ACACA, ACAD10, ACAD11, ACAD9, ACADVL, ACAN, ACAP3, ACAT1, ACBD3, ACBD4, ACBD7, ACER2, ACER3, ACO2, ACOT11, ACOT13, ACOT2,
ACOT7, ACOT8, ACOX1, ACOX2, ACOX3, ACP2, ACP6, ACSF3, ACSL3, ACSM1, ACSM3, ACSS2, ACTA2-AS1, ACTB, ACTBL2, ACTG1P25, ACTMAP, ACTN1, ACTN1-DT, ACTR1A, ACTR2, ACTR3C, ACTR6, ACTR8, ACVR1,
ACVR1B, ACVR1C, ACVR2B-AS1, ACYP1, ACYP2, AD000671.3, ADAM17, ADAMTS1, ADAMTS17, ADAMTS7P4, ADAMTSL4, ADAP2, ADAR, ADARB1, ADARB2, ADAT1, ADAT2, ADAT3, ADCY6, ADCY6-DT, ADCY7, ADD3, ADD3-AS1, ADGRF4, ADGRG1,
ADGRG6, ADGRL1, ADGRL1-AS1, ADGRL2, ADGRV1, ADH5, ADIPOQ, ADIPOR1, ADISSP, ADK, ADNP, ADPGK, ADPGK-AS1, ADPRH, ADPRHL1, ADPRM, ADRM1, ADSL, ADSS2, AEN, AF111167.1, AF129075.2, AFAP1, AFF1, AFG1L,
AFG2A, AFMID, AFTPH, AGA, AGAP1, AGAP2, AGAP3, AGBL3, AGBL5, AGBL5-AS1, AGFG2, AGGF1, AGK, AGK-DT, AGO2, AGPAT4, AGPAT4-IT1, AGR2, AGXT, AHCTF1, AHCY, AHCYL1, AHCYL2, AHI1, AHSA1,
AIF1L, AIFM1, AIFM2, AIRIM, AK4, AK7, AK9, AKAP1, AKAP10, AKAP13, AKAP2, AKAP6, AKAP8, AKAP9, AKIRIN2, AKNAD1, AKR1A1, AKR1B10, AKR1B15, AKR1D1, AKT1, AKT1S1, AKT2, AL021578.1, AL021878.2,
AL022318.1, AL022724.2, AL023581.1, AL023693.1, AL023881.1, AL031665.2, AL031670.1, AL033384.1, AL034428.1, AL034548.1, AL049536.1, AL049780.2, AL049794.2, AL049840.4, AL050403.2, AL078645.1, AL080276.2, AL096828.3, AL117332.1, AL117341.1, AL117378.2, AL118558.3, AL121759.2, AL121761.1, AL121790.2,
AL122125.1, AL132712.1, AL132857.1, AL133297.1, AL133304.1, AL133346.1, AL133387.1, AL133410.1, AL133551.1, AL135902.2, AL136115.1, AL136164.4, AL136298.1, AL136361.1, AL137060.3, AL137802.2, AL137856.1, AL138760.1, AL138831.1, AL138831.2, AL139099.1, AL139246.4, AL139288.1, AL139350.1, AL139383.1,
AL139420.2, AL157400.3, AL158835.2, AL158847.1, AL160006.1, AL160313.1, AL160411.1, AL161640.1, AL161772.1, AL161937.1, AL162386.2, AL162464.1, AL162595.2, AL163953.1, AL352984.1, AL353651.1, AL353708.1, AL353708.3, AL354824.1, AL354861.3, AL355076.2, AL355297.2, AL355303.1, AL355870.1, AL356488.2,
AL356859.1, AL357127.1, AL358473.1, AL358790.1, AL358933.1, AL359258.2, AL359710.1, AL359880.1, AL360268.1, AL360268.2, AL365436.2, AL390066.1, AL390294.1, AL392089.1, AL442128.2, AL445307.1, AL445309.1, AL449266.1, AL450345.1, AL451085.1, AL513211.1, AL590787.1, AL592146.1, AL592295.4, AL596094.1,
AL627171.1, AL645608.1, AL662844.4, AL669970.2, AL683887.1, AL691403.2, AL691482.3, AL731575.1, AL731577.2, AL732314.6, ALAD, ALAS1, ALDH1A1, ALDH1A2, ALDH1A3, ALDH3A2, ALDH3B1, ALDH3B2, ALDH4A1, ALDOA, ALG1, ALG10, ALG10B, ALG13, ALG1L1P,
ALG3, ALG5, ALG9, ALKBH1, ALKBH2, ALKBH3, ALKBH4, ALKBH5, ALKBH6, ALKBH7, ALOXE3, ALPK1, ALS2, ALYREF, AMBRA1, AMER1, AMN1, AMN1-AS1, AMOTL1, AMOTL2, AMPD2, AMPD3, AMZ2P1, ANAPC10, ANAPC11,
ANAPC13, ANAPC15, ANAPC2, ANAPC5, ANG, ANGEL1, ANGPT1, ANGPTL1, ANK1, ANK3, ANKFY1, ANKLE2, ANKRA2, ANKRD1, ANKRD10, ANKRD11, ANKRD11-AS2, ANKRD13A, ANKRD13D, ANKRD17, ANKRD17-DT, ANKRD20A11P, ANKRD20A5P, ANKRD22, ANKRD24,
ANKRD28, ANKRD31, ANKRD35, ANKRD37, ANKRD40, ANKRD46, ANKRD54, ANKRD55-AS1, ANKRD9, ANKS3, ANKZF1, ANLN, ANO6, ANP32A, ANTKMT, ANXA11, ANXA2, ANXA2R, ANXA3, ANXA6, AOPEP, AOX1, AP000347.2, AP000640.1, AP000769.2,
AP000781.1, AP000936.1, AP001107.3, AP001107.5, AP001160.2, AP001172.2, AP001178.3, AP001208.1, AP001267.2, AP001267.4, AP001412.1, AP001596.1, AP001625.2, AP002433.1, AP002478.2, AP002892.2, AP003068.3, AP003174.1, AP003396.3, AP003419.3, AP005120.1, AP005329.3, AP005432.1, AP1AR, AP2A2,
AP2B1, AP2S1, AP3B1, AP3M2, AP3S1, AP3S2, AP4B1, AP4E1, AP4M1, AP4S1, AP5S1, AP5Z1, APAF1, APBA1, APBB2, APBB3, APC, APEH, APEX1, APEX2, APH1A, API5, APIP, APLF, APMAP,
APOLD1, APPBP2, AQP5, AQP5-AS1, AQP6, AQR, ARAP1, ARAP2, ARAP2-AS1, ARB2A, AREL1, ARF4, ARF6, ARFGAP1, ARFGAP2, ARFIP2, ARFRP1, ARG2, ARHGAP1, ARHGAP10, ARHGAP11B-DT, ARHGAP17, ARHGAP18, ARHGAP19, ARHGAP19-SLIT1,
ARHGAP21, ARHGAP24, ARHGAP26, ARHGAP32, ARHGAP4, ARHGEF1, ARHGEF10L, ARHGEF12, ARHGEF17, ARHGEF2, ARHGEF26, ARHGEF26-AS1, ARHGEF28, ARHGEF3, ARHGEF37, ARHGEF38, ARHGEF6, ARHGEF7, ARID1A, ARID1B, ARID2, ARID3A, ARID4A, ARID4B, ARID5B,
ARIH1, ARK2N, ARL1, ARL13B, ARL14EP, ARL14EPP1, ARL16, ARL4A, ARL6IP1, ARL6IP5, ARL6IP6, ARL8B, ARLN, ARMC1, ARMC8, ARMCX5, ARMCX5-GPRASP2, ARMH1, ARMH2, ARMH3, ARMH4, ARNT, ARNT2, ARPC2, ARPC3,
ARPC5L, ARPP19, ARRDC1, ARRDC3, ARRDC4, ARSD, ARSK, ARV1, ASAH1, ASB13, ASB15, ASB16-AS1, ASB2, ASB5, ASB6, ASB7, ASB8, ASCC2, ASF1A, ASF1B, ASH2L, ASNS, ASPH, ASPHD1, ASPSCR1,
ASTE1, ASTN2, ATAD1, ATAD2, ATAD3B, ATE1, ATF1, ATF3, ATF6, ATF6-DT, ATF6B, ATF7, ATF7-NPFF, ATF7IP, ATF7IP2, ATG101, ATG12, ATG16L1, ATG2A, ATG4B, ATG4C, ATG4D, ATG5, ATG7, ATG9A,
ATIC, ATL2, ATMIN, ATOSA, ATOSB, ATP11B, ATP13A1, ATP13A4, ATP1A1-AS1, ATP1B1, ATP1B3, ATP23, ATP2A2, ATP2B1, ATP2B2-IT1, ATP2B4, ATP2C1, ATP5F1B, ATP5F1E, ATP5IF1, ATP5MC2, ATP5MC3, ATP5MJ, ATP5PB, ATP5PF,
ATP6AP2, ATP6V0A2, ATP6V0A4, ATP6V0B, ATP6V1E1, ATP6V1E2, ATP6V1FP2, ATP6V1G1, ATP8A1, ATP8A2P2, ATP8B1-AS1, ATP8B4, ATPAF2, ATPSCKMT, ATR, ATXN10, ATXN1L, ATXN2, ATXN2-AS, ATXN2L, ATXN7, ATXN7L1, ATXN7L2, AUP1, AURKA,
AURKAIP1, AUTS2, AVPI1, AXL, AZIN1, B3GALNT2, B3GALT5, B3GALT5-AS1, B3GALT9, B3GAT3, B4GALT4, B4GALT5, B4GALT7, B4GAT1, B4GAT1-DT, B9D2, BAALC, BABAM2, BAD, BAG1, BAG2, BAG3, BAG6, BAHCC1, BAIAP2,
BAIAP3, BAK1, BAMBI, BANF1, BANK1, BANP, BAP1, BARHL1, BASP1, BASP1-AS1, BATF, BAX, BAZ1A, BAZ2A, BAZ2B, BBC3, BBOX1, BBS1, BBS4, BBS5, BBS9, BBX, BCAP29, BCAR1, BCAR3,
BCAS1, BCAS2, BCAS3, BCAS4, BCCIP, BCDIN3D, BCDIN3D-AS1, BCKDHA, BCKDHB, BCL10, BCL11B, BCL2L13, BCL2L14, BCL6, BCL7C, BCL9, BCL9L, BCLAF1, BCORL1, BCYRN1, BDH1, BDH2, BDKRB1, BDKRB2, BDNF-AS,
BDP1, BEGAIN, BET1, BFAR, BFSP1, BHLHE40, BHLHE40-AS1, BICD1, BICD2, BICDL1, BICDL2, BIRC5, BLM, BLNK, BLOC1S1, BLOC1S3, BLOC1S5, BLOC1S5-TXNDC5, BLOC1S6, BLTP1, BLVRB, BLZF1, BMERB1, BMF, BMI1,
BMI1P1, BMP1, BMP4, BMP7, BMPER, BMPR1B, BMS1, BMS1P4, BMS1P4-AGAP5, BNIP1, BNIPL, BOD1, BOD1L1, BOLA1, BORA, BORCS7, BORCS8, BPHL, BPIFC, BPNT1, BPNT2, BPTF, BRAP, BRCA1, BRD3,
BRD3OS, BRD4, BRD8, BRF2, BRI3BP, BRINP2, BRINP3, BRINP3-DT, BRIP1, BRIX1, BRK1, BRMS1, BRMS1L, BRWD1, BSDC1, BSG, BST1, BTAF1, BTBD1, BTBD9, BTD, BTG3, BTK, BTN3A2, BTNL12P,
BTRC, BUB3, BUD23, BX323046.1, BYSL, BZW1, BZW2, C10orf143, C10orf88, C11orf58, C11orf68, C11orf71, C12orf43, C12orf60, C12orf76, C14orf93, C15orf61, C15orf62, C16orf86, C17orf100, C17orf75, C19orf25, C19orf38, C19orf44, C19orf47,
C19orf48P, C1D, C1orf116, C1orf174, C1orf21, C1orf220, C1orf226, C1orf52, C1orf53, C1QBP, C1QL1, C1QL4, C1QTNF6, C21orf58, C22orf39, C2CD3, C2CD5, C2orf42, C2orf68, C3orf38, C3orf49, C4orf33, C4orf36, C4orf46, C4orf54,
C5orf24, C6orf52, C6orf89, C7orf25, C8orf33, C8orf76, C9orf152, C9orf43, C9orf78, CA13, CA2, CA8, CAAP1, CAB39L, CABLES1, CABLES2, CABP1, CACFD1, CACNA1A, CACUL1, CACYBP, CADM1, CADPS, CALCOCO1, CALM1,
CALM2, CALM3, CALR, CALR3, CALU, CAMKK2, CAMKMT, CAMLG, CAMP, CAMTA2, CAND1, CANX, CAP1, CAP2, CAPN1, CAPN1-AS1, CAPN15, CAPN5, CAPN8, CAPNS1, CAPS2, CAPZA2, CARD10, CARD14, CARD19,
CARF, CARM1, CASC11, CASC2, CASKIN2, CASP2, CASP4, CASP6, CAST, CASTOR3P, CASZ1, CATSPER2P1, CBFA2T2, CBFB, CBL, CBLN3, CBR3-AS1, CBX1, CBX3, CCAR1, CCAR2, CCDC102B, CCDC106, CCDC107, CCDC12,
CCDC121, CCDC124, CCDC137, CCDC137P1, CCDC138, CCDC14, CCDC142, CCDC146, CCDC150, CCDC159, CCDC163, CCDC174, CCDC175, CCDC186, CCDC191, CCDC192, CCDC196, CCDC28A, CCDC28A-AS1, CCDC30, CCDC33-AS1, CCDC43, CCDC47, CCDC51, CCDC59,
CCDC6, CCDC61, CCDC7, CCDC77, CCDC85C, CCDC88A, CCDC88C, CCDC9, CCDC90B, CCDC97, CCDC9B, CCHCR1, CCL27, CCN2, CCN5, CCNB1IP1, CCNC, CCND3, CCNDBP1, CCNF, CCNG1, CCNG2, CCNH, CCNI, CCNJ,
CCNL1, CCNL2, CCNP, CCNT1, CCNT2, CCPG1, CCT2, CCT3, CCT4, CCT5, CCT6A, CCT6B, CCT6P1, CCT8, CCZ1, CCZ1B, CD109, CD109-AS1, CD22, CD24, CD276, CD36, CD37, CD46, CD55,
CD58, CD59, CD6, CD63, CD63-AS1, CD68, CDC123, CDC23, CDC25A, CDC25B, CDC27, CDC34, CDC37, CDC40, CDC42, CDC42BPA, CDC42EP3, CDC42EP4, CDC42SE1, CDC42SE2, CDC45, CDC50A, CDC6, CDC73, CDCA2,
CDCA3, CDCA5, CDCA7L, CDCA8, CDH13-AS2, CDH24, CDH26, CDHR1, CDIPT, CDIPTOSP, CDK11A, CDK11B, CDK12, CDK19, CDK2AP1, CDK5, CDK5RAP1, CDK5RAP2, CDK5RAP3, CDK6, CDK7, CDK8, CDK9, CDKL1, CDKL3,
CDKN1A, CDKN1B, CDKN2C, CDKN2D, CDKN3, CDON, CDYL, CDYL-AS1, CEACAM6, CEBPA, CEBPA-DT, CEBPZ, CEBPZOS, CELF1, CELF3, CELF6, CELSR1, CELSR2, CELSR3, CENATAC, CENPB, CENPC, CENPE, CENPF, CENPI,
CENPK, CENPL, CENPM, CENPO, CENPP, CENPQ, CENPT, CENPU, CENPX, CEP104, CEP112, CEP120, CEP128, CEP135, CEP170B, CEP20, CEP290, CEP295, CEP350, CEP43, CEP44, CEP57, CEP63, CEP70, CEP76,
CEP85L, CEP97, CEPT1, CERS4, CERS5, CERS6, CETN3, CETN3-AS1, CFAP119, CFAP161, CFAP20, CFAP210, CFAP221, CFAP276, CFAP298, CFAP298-TCP10L, CFAP36, CFAP418, CFAP45, CFAP52, CFAP54, CFAP57, CFAP58, CFAP58-DT, CFAP61,
CFAP65-AS1, CFAP68, CFAP69, CFAP73, CFAP74, CFAP96, CFAP99, CFDP1, CFI, CFL1, CFL1P1, CFLAR, CGGBP1, CGREF1, CGRRF1, CHAC1, CHAF1A, CHAMP1, CHCHD2, CHCHD5, CHCT1, CHD1, CHD1L, CHD2, CHD3,
CHD4, CHD6, CHD8, CHD9, CHDH, CHEK2, CHFR, CHIT1, CHLSN, CHMP1B, CHMP4A, CHMP4B, CHMP5, CHMP6, CHMP7, CHN1, CHN2, CHP1, CHPF, CHRNB4, CHST12, CHSY1, CHTF18, CHTOP, CHURC1,
CHURC1-FNTB, CIAO2A, CIAO3, CIB1, CIBAR1, CIBAR1-DT, CIC, CIDECP1, CIITA, CIMIP5, CINP, CIPC, CIRBP, CIRSR, CISH, CIT, CKAP2L, CKB, CKLF, CKLF-CMTM1, CKMT2-AS1, CKS1B, CKS2, CLASP1, CLCC1,
CLCF1, CLCN3, CLDN10, CLDN14-AS1, CLDN3, CLDN4, CLDN7, CLEC16A, CLEC4OP, CLEC7A, CLIC1, CLIP1, CLIP4, CLK2, CLK3, CLN3, CLN6, CLNK, CLNS1A, CLP1, CLPB, CLPP, CLSTN3, CLTA, CLTB,
CLTC, CLTCL1, CLVS1, CLYBL, CMC1, CMC4, CMPK1, CMPK1P2, CMTR2, CNBD2, CNBP, CNDP2, CNGA1, CNGA3, CNIH1, CNIH3, CNIH4, CNKSR1, CNNM3, CNNM4, CNOT10, CNOT11, CNOT12, CNOT2, CNOT3,
CNOT4, CNOT7, CNOT8, CNP, CNST, CNTD1, CNTLN, CNTN2, CNTNAP2, CNTRL, COA5, COA6, COA6-AS1, COG2, COG3, COG4, COG5, COG7, COG8, COL12A1, COL13A1, COL18A1, COL19A1, COL4A2, COL4A5,
COL4A6, COL9A3, COLCA1, COMMD1, COMMD2, COMMD4, COMMD5, COMMD7, COMMD9, COMT, COPA, COPB1, COPE, COPRS, COPS2, COPS3, COPS4, COPS5, COPS7A, COPS7B, COPS8, COPS8-DT, COPZ1, COQ10B, COQ3,
COQ5, COQ7, COQ7-DT, COQ8B, CORO2A, COTL1, COX11, COX15, COX16, COX17, COX18, COX19, COX20, COX5A, COX5B, COX6A1, COX6CP7, COX7A2, COX7B, COX7C, COX8A, COXFA4, CP, CPA4, CPAP,
CPB2-AS1, CPEB2, CPEB3, CPEB4, CPNE8, CPPED1, CPQ, CPS1, CPSF1, CPSF2, CPSF4, CPSF6, CPT1A, CPVL, CRACD, CRACDL, CRAT, CRBN, CRCP, CREB1, CREB3L2, CREB3L4, CREB5, CREBBP, CREBL2,
CREBRF, CRELD1, CRIP2, CRIPT, CRISP3, CRKL, CRLF3, CRNKL1, CROCCP2, CROT, CRPPA, CRTC2, CRTC3-AS1, CRYBG1, CRYBG2, CRYGEP, CRYGS, CRYZ, CS, CSAD, CSDE1, CSE1L-DT, CSGALNACT1, CSGALNACT1-AS1, CSK,
CSNK1A1, CSNK1D, CSNK1E, CSNK1G1, CSNK2B, CSPP1, CSRNP2, CSTF1, CSTF3, CSTF3-DT, CSTPP1, CTB-30L5.1, CTC1, CTCF, CTDNEP1, CTDSP1, CTNNA3, CTNNB1, CTNNBIP1, CTNNBL1, CTNND2, CTR9, CTSA, CTSH, CTTNBP2NL,
CTU1, CTU2, CTXND2, CUEDC1, CUEDC2, CUL2, CUL3, CUL4A, CUL7, CUL9, CUTA, CUTALP, CUX1, CWC15, CWC22, CWC25, CWC27, CWF19L1, CWF19L2, CXADR, CXCL8, CXXC1, CXXC4, CXXC5, CYB561,
CYB561A3, CYB5A, CYB5B, CYB5D1, CYB5D2, CYB5R4, CYCS, CYP1B1, CYP1B1-AS1, CYP20A1, CYP21A2, CYP2E1, CYP2R1, CYP39A1, CYP3A43, CYP4B1, CYP4F11, CYP4V2, CYP4Z2P, CYP51A1, CYP51A1-AS1, CYREN, CYTIP, D2HGDH, DAAM1,
DAB2IP, DACT3, DACT3-AS1, DAD1, DAGLB, DALRD3, DAP-DT, DAPK3, DAPP1, DARS2, DAZAP1, DBF4B, DBIL5P, DBNL, DBR1, DCAF11, DCAF13, DCAF5, DCAF6, DCAF8-DT, DCBLD2, DCDC1, DCLK1, DCLRE1A, DCLRE1B,
DCLRE1C, DCP1A, DCP1B, DCPH1, DCTN1, DCTN4, DCTN5, DCTN6, DCTN6-DT, DCUN1D4, DCXR, DCXR-DT, DDA1, DDB2, DDHD1, DDHD1-DT, DDIAS, DDIT4-AS1, DDOST, DDX1, DDX11-AS1, DDX18, DDX19A, DDX19A-DT, DDX19B,
DDX21, DDX23, DDX24, DDX27, DDX39B, DDX3X, DDX41, DDX42, DDX46, DDX47, DDX49, DDX50, DDX51, DDX52, DDX55, DDX59, DDX59-AS1, DECR1, DECR2, DEDD, DEDD2, DEF8, DEGS1, DEK, DELE1,
DENND1B, DENND2C, DENND3, DENND4A, DENND4B, DENR, DEPDC1B, DEPDC4, DEPP1, DERA, DERL2, DEXI, DFFA, DFFB, DGAT1, DGCR6L, DGKA, DGKZ, DGUOK, DHDDS, DHDH, DHFR2, DHODH, DHPS, DHRS13,
DHRS7, DHRS9, DHTKD1, DHX15, DHX16, DHX33, DHX34, DHX36, DHX38, DHX40, DHX8, DIAPH1, DIAPH1-AS1, DIAPH2, DICER1, DICER1-AS1, DIDO1, DIO2, DIO3, DIO3OS, DIP2A, DIP2B, DIP2C, DIRAS2, DIRC3,
DIS3L, DIS3L-AS1, DIS3L2, DKKL1, DLAT, DLC1, DLEU2, DLG1, DLG2, DLG4, DLG5, DLGAP4-AS1, DLGAP5, DLL1, DLST, DLX1, DLX2-DT, DLX3, DLX4, DLX5, DMAC2, DMAC2L, DMAP1, DMKN, DMRT2,
DMRTA2, DMTF1, DMTF1-AS1, DMXL1, DMXL2, DNAAF1, DNAAF19, DNAAF5, DNAAF8, DNAH11, DNAH12, DNAH14, DNAH17, DNAH2, DNAH3, DNAH5, DNAH6, DNAH7, DNAI1, DNAJA4, DNAJB11, DNAJB12, DNAJB4, DNAJB5, DNAJB5-DT,
DNAJB6P8, DNAJB9, DNAJC1, DNAJC11, DNAJC16, DNAJC17, DNAJC19, DNAJC22, DNAJC24, DNAJC25, DNAJC25-GNG10, DNAJC30, DNAJC5B, DNAJC9-AS1, DNAL4, DNASE1, DNASE1L2, DNASE2, DNM1L, DNM2, DNMBP, DNMT1, DNPEP, DNPEP-AS1, DNTTIP1,
DNTTIP2, DOCK8, DOLK, DONSON, DOP1B, DORIP1, DOT1L, DPCD, DPF3, DPH3, DPH6-DT, DPM1, DPP3, DPP8, DPP9, DPY19L1, DPY19L2, DPY19L4, DPY30, DRAM2, DRAP1, DRC10, DRC3, DRC4, DRC8,
DRC9, DRG1, DRG2, DSC2, DSCAM-AS1, DSE, DSEL, DSG1-AS1, DSP, DSP-AS1, DST, DSTN, DSTYK, DTD1, DTD2, DTNA, DTWD1, DTX3, DTX4, DTYMK, DUS1L, DUS2, DUS3L, DUSP10, DUSP19,
DUSP23, DUSP5, DUSP6, DYNC1H1, DYNC1I1, DYNC2H1, DYNC2I1, DYNC2I2, DYNC2LI1, DYNLL1, DYNLRB2, DYNLT2, DYRK1B, DYRK2, DZANK1, DZIP1L, E2F4, E2F5, E2F6, E2F7, E2F8, E4F1, EAF1, EAF2, EAPP,
EBLN3P, EBNA1BP2, EBP, ECD, ECE2, ECSIT, ECT2, EDARADD, EDC3, EDEM1, EDEM2, EDF1, EDN1, EDN2, EDRF1, EDRF1-DT, EEA1, EEF1A1, EEF1A1P23, EEF1AKMT3, EEF1B2, EEF1D, EEF1DP5, EEF1G, EEF2,
EEF2K, EEF2KMT, EEFSEC, EEPD1, EFCAB11, EFCAB14, EFCAB7, EFHB, EFHC1, EFL1, EFNA1, EFNA5, EFTUD2, EGF, EGFR, EGLN2, EGLN3, EHBP1, EHBP1L1, EHD1, EHD4, EHF, EHMT1, EHMT2, EIF1,
EIF1AD, EIF1AXP2, EIF1B, EIF2A, EIF2AK1, EIF2AK2, EIF2AK3, EIF2AK4, EIF2B1, EIF2B2, EIF2B3, EIF2B4, EIF2B5, EIF2D, EIF3D, EIF3F, EIF3H, EIF3L, EIF3M, EIF4A2, EIF4A3, EIF4ENIF1, EIF4G2, EIF4G3, EIF4H,
EIF5A2, EIF5B, EIPR1, ELAC2, ELAPOR1, ELF1, ELF2, ELF3, ELF5, ELK1, ELK2AP, ELK4, ELL2, ELL3, ELMO2, ELMO3, ELMOD2, ELMOD3, ELOB, ELOC, ELOF1, ELOVL1, ELP1, ELP2, ELP3,
ELP5, ELP6, EMB, EMC2, EMC3, EMC4, EMC6, EMC7, EMC8, EMCN, EME1, EME2, EMG1, EMG1-1, EML2, EML3, EML6, EMP1, EMSY, EMSY-DT, EN1, ENAH, ENC1, ENDOG, ENDOV,
ENGASE, ENHO, ENKD1, ENKUR, ENOSF1, ENOX2, ENPP3, ENSA, ENSG00000064489, ENSG00000105793, ENSG00000111780, ENSG00000116957, ENSG00000119812, ENSG00000124224, ENSG00000124593, ENSG00000132204, ENSG00000133961, ENSG00000137843, ENSG00000139323, ENSG00000144455, ENSG00000145075, ENSG00000145391, ENSG00000146147, ENSG00000148362, ENSG00000156273,
ENSG00000158169, ENSG00000159216, ENSG00000159239, ENSG00000159247, ENSG00000163156, ENSG00000164053, ENSG00000166272, ENSG00000166848, ENSG00000176124, ENSG00000176700, ENSG00000177337, ENSG00000177738, ENSG00000178882, ENSG00000179082, ENSG00000179362, ENSG00000180071, ENSG00000180385, ENSG00000181135, ENSG00000184220, ENSG00000186184, ENSG00000186301, ENSG00000186493, ENSG00000186854, ENSG00000187695, ENSG00000188459,
ENSG00000196085, ENSG00000196295, ENSG00000196605, ENSG00000196951, ENSG00000197099, ENSG00000197182, ENSG00000197536, ENSG00000197912, ENSG00000197943, ENSG00000198106, ENSG00000198948, ENSG00000202260, ENSG00000203321, ENSG00000203546, ENSG00000203706, ENSG00000204055, ENSG00000204060, ENSG00000204860, ENSG00000205534, ENSG00000205622, ENSG00000206828, ENSG00000213735, ENSG00000213904, ENSG00000214106, ENSG00000214289,
ENSG00000214439, ENSG00000214796, ENSG00000214900, ENSG00000215110, ENSG00000215154, ENSG00000215483, ENSG00000216378, ENSG00000217372, ENSG00000218180, ENSG00000219993, ENSG00000220204, ENSG00000220804, ENSG00000223396, ENSG00000223473, ENSG00000223559, ENSG00000223734, ENSG00000223741, ENSG00000224032, ENSG00000224043, ENSG00000224087, ENSG00000224157, ENSG00000224260, ENSG00000224366, ENSG00000224467, ENSG00000224505,
ENSG00000224579, ENSG00000224614, ENSG00000224647, ENSG00000224897, ENSG00000224988, ENSG00000225046, ENSG00000225078, ENSG00000225173, ENSG00000225442, ENSG00000225511, ENSG00000225642, ENSG00000225760, ENSG00000225813, ENSG00000225969, ENSG00000225975, ENSG00000226200, ENSG00000226419, ENSG00000226435, ENSG00000226580, ENSG00000226652, ENSG00000226659, ENSG00000226803, ENSG00000226864, ENSG00000226965, ENSG00000226972,
ENSG00000227028, ENSG00000227036, ENSG00000227038, ENSG00000227110, ENSG00000227141, ENSG00000227398, ENSG00000227486, ENSG00000227540, ENSG00000227702, ENSG00000227775, ENSG00000227803, ENSG00000227813, ENSG00000227910, ENSG00000228015, ENSG00000228044, ENSG00000228065, ENSG00000228098, ENSG00000228144, ENSG00000228236, ENSG00000228238, ENSG00000228288, ENSG00000228293, ENSG00000228327, ENSG00000228340, ENSG00000228350,
ENSG00000228481, ENSG00000228512, ENSG00000228624, ENSG00000228791, ENSG00000228917, ENSG00000228956, ENSG00000229388, ENSG00000229447, ENSG00000229473, ENSG00000229609, ENSG00000229625, ENSG00000229666, ENSG00000229766, ENSG00000229862, ENSG00000229922, ENSG00000229989, ENSG00000230021, ENSG00000230022, ENSG00000230091, ENSG00000230098, ENSG00000230118, ENSG00000230124, ENSG00000230192, ENSG00000230198, ENSG00000230400,
ENSG00000230428, ENSG00000230530, ENSG00000230593, ENSG00000230658, ENSG00000230710, ENSG00000230731, ENSG00000230866, ENSG00000231004, ENSG00000231188, ENSG00000231207, ENSG00000231304, ENSG00000231441, ENSG00000231547, ENSG00000231747, ENSG00000231770, ENSG00000231802, ENSG00000231840, ENSG00000231920, ENSG00000232212, ENSG00000232298, ENSG00000232848, ENSG00000233098, ENSG00000233246, ENSG00000233396, ENSG00000233482,
ENSG00000233737, ENSG00000233747, ENSG00000233780, ENSG00000233797, ENSG00000233858, ENSG00000233885, ENSG00000233975, ENSG00000234001, ENSG00000234076, ENSG00000234261, ENSG00000234350, ENSG00000234406, ENSG00000234494, ENSG00000234509, ENSG00000234678, ENSG00000234690, ENSG00000234695, ENSG00000234967, ENSG00000235010, ENSG00000235354, ENSG00000235497, ENSG00000235522, ENSG00000235790, ENSG00000235857, ENSG00000235911,
ENSG00000236307, ENSG00000236352, ENSG00000236420, ENSG00000236519, ENSG00000236555, ENSG00000236569, ENSG00000236591, ENSG00000236617, ENSG00000236643, ENSG00000236677, ENSG00000236713, ENSG00000236751, ENSG00000237021, ENSG00000237054, ENSG00000237074, ENSG00000237166, ENSG00000237530, ENSG00000237663, ENSG00000237753, ENSG00000237854, ENSG00000237879, ENSG00000237945, ENSG00000238246, ENSG00000239523, ENSG00000239828,
ENSG00000239899, ENSG00000239911, ENSG00000239969, ENSG00000240063, ENSG00000240790, ENSG00000241143, ENSG00000241362, ENSG00000241456, ENSG00000241990, ENSG00000242136, ENSG00000242147, ENSG00000242154, ENSG00000242602, ENSG00000242791, ENSG00000243193, ENSG00000244167, ENSG00000244358, ENSG00000244541, ENSG00000244560, ENSG00000244619, ENSG00000244879, ENSG00000245281, ENSG00000245330, ENSG00000245526, ENSG00000245750,
ENSG00000245904, ENSG00000245958, ENSG00000246250, ENSG00000246263, ENSG00000247199, ENSG00000247317, ENSG00000247324, ENSG00000247735, ENSG00000248050, ENSG00000248092, ENSG00000248101, ENSG00000248121, ENSG00000248652, ENSG00000248740, ENSG00000248807, ENSG00000248861, ENSG00000248925, ENSG00000248993, ENSG00000249085, ENSG00000249116, ENSG00000249494, ENSG00000249572, ENSG00000249590, ENSG00000249599, ENSG00000249740,
ENSG00000249773, ENSG00000250061, ENSG00000250222, ENSG00000250247, ENSG00000250264, ENSG00000250519, ENSG00000250522, ENSG00000250629, ENSG00000250740, ENSG00000250910, ENSG00000250929, ENSG00000251003, ENSG00000251131, ENSG00000251151, ENSG00000251301, ENSG00000251418, ENSG00000251535, ENSG00000251537, ENSG00000251569, ENSG00000251670, ENSG00000251685, ENSG00000252787, ENSG00000253125, ENSG00000253266, ENSG00000253320,
ENSG00000253477, ENSG00000253549, ENSG00000253552, ENSG00000253582, ENSG00000253603, ENSG00000253618, ENSG00000253695, ENSG00000253698, ENSG00000253702, ENSG00000253801, ENSG00000253819, ENSG00000253852, ENSG00000253893, ENSG00000253912, ENSG00000254027, ENSG00000254275, ENSG00000254286, ENSG00000254328, ENSG00000254367, ENSG00000254678, ENSG00000254680, ENSG00000254692, ENSG00000254732, ENSG00000254762, ENSG00000254791,
ENSG00000254929, ENSG00000255104, ENSG00000255121, ENSG00000255139, ENSG00000255234, ENSG00000255292, ENSG00000255427, ENSG00000255439, ENSG00000255507, ENSG00000255508, ENSG00000255517, ENSG00000255568, ENSG00000255583, ENSG00000255606, ENSG00000255641, ENSG00000255663, ENSG00000255730, ENSG00000255819, ENSG00000255966, ENSG00000256028, ENSG00000256044, ENSG00000256083, ENSG00000256100, ENSG00000256206, ENSG00000256237
